# L-lysine import across plasma membrane

Organism: Arabidopsis thaliana
Source: Gene Ontology annotations
Aspect: biological process
Evidence codes: IDA direct assay

The directed movement of L-lysine from outside of a cell, across the plasma membrane and into the cytosol.

Genes annotated directly (1):
- LHT1 (lysine histidine transporter 1): involved in, IDA PMID:9390441

Identifier: GO:0097639
Synonyms: L-lysine import into cell
Parent terms: is a amino acid import across plasma membrane; is a L-lysine transmembrane transport
